Gene set: TFIP11
Species: Homo sapiens
Database: Harmonizome dataset Hub Proteins Protein-Protein Interactions
Description: tuftelin interacting protein 11. TFIP11 is a nuclear speckle-localized protein that may play a role in spliceosome disassembly in Cajal bodies (Stanek et al., 2008 [PubMed 18367544]).[supplied by OMIM, Apr 2009] (NCBI Entrez Gene Database, 24144)
Link: http://www.ncbi.nlm.nih.gov/gene/24144
Set type: hub protein
Association: protein-hub protein associations from aggregated protein-protein interaction data
Measurement: association by data aggregation

Genes (77):
SNRNP200, NABP1, SPSB1, EPC1, ZCCHC7, PLEC, ATG12, RNF20, PRPF8, EXOSC7, DSN1, PFDN1, RBM22, CNOT1, TOMM20, ABCC3, BTN2A2, CDC40, XAB2, RNF4, CRNKL1, ECM2, SPC25, PLRG1, PCF11,
REV1, SYF2, EXOC8, ARL1, PRPF40A, ALG5, SUPT5H, ITGA2B, EFEMP2, TRIM21, TXN, NOP56, ISY1, ABCC4, GFER, NGDN, DEFA1, NET1, DHX15, AATF, DMAP1, RB1CC1, BCAS2, CDC5L, PEX5,
PSMD4, PRPF6, AAR2, CDK9, NDST1, CLPB, DES, SNX3, SNX4, HMOX1, EFTUD2, ARHGAP4, MCM10, NTSR2, PRPF3, EXOSC2, SFR1, TFIP11, SNW1, RO60, APPBP2, HGH1, ALG1, SNRPD3, MIS12,
ELP1, PRPF19
